# Lymphoblastoid BTO:0000773 X126.126 HM48.GM12878

Organism: Homo sapiens
Source: Enrichr library ProteomicsDB 2020
Set type: proteins with high abundance in a cell line or tissue by mass spectrometry
Resource: https://www.proteomicsdb.org/

Genes (203):
ABI3, ADAT1, AHDC1, AIMP2, ALG6, API5, APOBEC3C, ARHGAP39, ARL6, ARPC3, ARPP19, ATP8B3, B3GALT6, BARD1, BCAT2, BCOR, BET1, BTK, C1D, C7orf25, CAMKK2, CASZ1, CBFA2T2, CCDC137, CCND2,
CCNH, CD37, CD79A, CD99, CDC37L1, CENPB, CERS6, CLDND1, CLEC16A, CMPK1, CMTM6, COPA, COQ9, CORO1C, CPSF3, CSPP1, CSTF2, CYBA, CYFIP2, CYTH1, DACH1, DDB2, DDX1, DDX50, DHX33,
DPH5, EBI3, EFTUD2, EIF3C, ELMO1, ELP3, EPC1, ERGIC3, EVI5, FAAP100, FBXO11, FBXO45, FCER1G, FDXR, FOXK2, FUCA1, GAR1, GLRX, GNAI3, GNG2, GRK3, GRWD1, GTF2F2, GTF2IRD1, HGF,
HLA-DOA, HLA-DQA1, HLA-DRA, HLA-DRB3, IFT27, IGHD, IGLV3-1, ITGB8, KDM6A, KLHDC4, KYAT1, LARP6, LATS1, LCLAT1, LITAF, LMTK2, LSM2, LYST, MALSU1, MAN2B1, MANSC1, MAT2B, MRPL10, MRPL11, MRPL15,
MRPL20, MRPL21, MRPL57, MRPL9, MRPS11, MRPS15, MS4A1, MT-ATP8, MTIF3, MYO1G, NCAPG2, NDEL1, NDUFA12, NDUFB4, NDUFV1, NFYB, NIPSNAP2, NMI, NMNAT1, NOC2L, NPLOC4, NT5C, NT5DC1, NUP210, NUP54,
OSTF1, PAK1IP1, PHF12, PHF21A, PHKA1, PIK3CD, PKD1, PLSCR3, PLXNA2, POLE4, POLI, POLR2K, POLR3D, PPIH, PPP2R2A, PPP6C, PRPF8, PRPS2, PSMB2, PSMD10, PTBP3, RER1, REST, RGL2, RGS3,
RLIG1, RPL7L1, RSL1D1, RUNX3, SAMM50, SDAD1, SDHC, SDHD, SEC11A, SEMA4D, SENP6, SH3GLB1, SHARPIN, SIK2, SLC43A3, SMC1B, SNRNP40, SNU13, SNX14, SNX6, SREBF2, SRRT, SSR3, STAMBP, STARD13,
STS, SUMO3, TARS2, TBX3, TIFA, TLK1, TNIK, TNPO3, TNRC18, TNRC6C, TOMM20, TOR3A, TPCN1, TRERF1, TRIM26, TRUB1, TTC21B, TTC9C, TYK2, UBE2D2, UBL5, UFD1, USP40, WDR12, WIPI2,
ZBTB2, ZFAND1, ZNF622
